# MEOX2 (mesenchyme homeobox 2)

Organism: Homo sapiens
Source: RegNetwork

Targets (8):
- HSPA2 (heat shock protein family A (Hsp70) member 2)
- KRTAP4-12 (keratin associated protein 4-12)
- PAX1 (paired box 1)
- PAX3 (paired box 3)
- RND2 (Rho family GTPase 2)
- SAMM50 (SAMM50 sorting and assembly machinery component)
- TULP2 (TUB like protein 2)
- VIP (vasoactive intestinal peptide)
